Kinase: AATK (lemur tail kinase 1)
Species: Homo sapiens
Database: KEA3, STRING library
Content: functional partners from STRING

Associated proteins (427):
IP6K3, OMG, SPARCL1, ACTC1, MADD, PPP1R7, BRSK2, LRRTM1, SYNPR, LRRC4B, MRM2, ACAN, OLIG1, GRM5, MAP3K6, MAG, FN3K, ATP6V1G2, GPER1, GRID1, AADAC, E2F5, C1QTNF4, RAB11A, DACT3,
METRNL, TMEM151A, PNMA8B, CSPG5, CDK5RAP3, MPZ, BSN, STMN4, BOK, CLEC2L, CHD5, SPSB3, RTP5, SEPTIN5, PLEKHB1, AASDH, MAD1L1, CMTM5, AIFM3, MAPRE3, HCN2, NRXN1, SNCB, DMTN, A1CF,
AQP4, RAB11FIP2, SH3BP5L, KIFAP3, SLC22A17, PPP1CC, MMD2, HRH3, APC2, NDRG1, RCHY1, PNPLA4, ITM2B, SNPH, HPCA, SYN2, LYNX1, RAPGEF5, KNDC1, A3GALT2, TBC1D9, KCNC1, SCRT1, NRGN, GPIHBP1,
MPPED1, KCNB2, CACNG3, GPR37, AAAS, P4HA1, CARD14, CSF2RB, GPRIN2, SRCIN1, FCGBP, FAM163B, ADAM11, SNAP91, MAGEE2, BRSK1, SHISA7, CHADL, BAIAP2, VSIG4, LRTM2, HAPLN4, FAIM2, MTUS1, RPH3A,
HEPN1, MTURN, BCAN, GNG4, GAD2, MYRF, KCNIP4, NYAP1, TTYH2, SAMD9L, PDE6H, CTCF, BAIAP3, CAVIN3, LIPH, CASKIN1, CHRM1, SEPTIN4, OAZ3, CLVS2, SYT4, GATM, ABL1, PMP22, SOX8,
AARSD1, SLC25A12, PPP1CA, MYO1B, CCK, PCDH19, MAPK8IP3, ZFP14, CADM3, FAIM, USP10, CFAP65, GRIA2, ANGEL1, CPNE9, ADAP1, VSTM2B, TMEM132E, GJC2, NTRK2, RAP1GAP, OPALIN, OTUD7A, QTGAL, ATP2B2,
AARD, PRRT1, MORN4, OXSR1, SLC27A1, DNM1, HTT, FAM131B, A1BG-AS1, KCNC3, MBP, SGO2, CARD6, DLG4, LY6H, AADACL3, KBTBD11, LIPI, CYS1, XKR7, EGR2, OR4C12, RIT2, CDK5R2, PLXNB3,
CPLX2, SYT7, SLC8A2, CEP131, GABRA1, CADM4, GPRC5B, KCNQ2, MXRA8, FGGY, RAB11B, TTBK1, KIFC2, DICER1, DROSHA, RNF112, DPPA3, CALY, MECP2, CYTH1, AAMDC, ABLIM2, SLC5A11, CA10, GABRA6,
PHYHIP, A2ML1, APTX, ZFYVE27, PRR18, CNTN2, FXYD7, ERMN, SLC32A1, A4GNT, C1QA, NKAIN2, DNM3, TPPP3, ENHO, CELF3, SLC25A10, GOLGA7B, GDF1, SPOCK2, RFNG, PPP1R13B, TPPP, TTC9B, ASPDH,
RASGEF1C, NGB, FGFBP2, NTSR2, CHGA, RAB14, ABCA7, BAIAP2L1, NT5DC1, UNC5A, GABRD, CDK5, MKX, AASS, GFRA2, HHIPL2, SNAP25, CLDN5, KLHDC9, AGAP2, DENND4B, AADACL2, C1QC, TBC1D9B, GRIN2C,
TNIP3, SPHKAP, PTGIR, FN3KRP, ZFYVE28, SCN4B, SYN1, DPM1, PTPN5, IQSEC2, GABRA5, GEMIN6, GNAO1, AAMP, AADACL4, KCNIP2, KIF1A, OR4A5, FBXL16, PLP1, LMTK3, KCNJ9, DIRAS1, GRIN1, SH3BP5,
RTN1, CPLX1, CPLX3, MRM1, DHX30, PVALB, KCNA1, JPH3, CHMP6, PSD, FA2H, PRXL2C, PRR35, FIG4, LGI3, RAB3IL1, KCNT1, PDIA2, CCL3L3, CADM2, GABRG2, CARNS1, TMEM59L, SYP, SLC25A11,
PTGDS, PANX2, LMF1, MAP1A, HHATL, KCNK9, TBCD, OLIG2, OPRL1, DENND4A, SIRPA, CSF3, SLC39A12, MTMR7, CBLN4, RAB11FIP3, CACNA1I, SEZ6L, JPH4, CRACDL, SLC12A5, APLP1, NECAB2, TMEM151B, RNASE1,
RAB38, DRAP1, RBFOX1, PDZD4, S100B, DENND5A, TEPSIN, NDUFAF8, SBF1, KCNH3, LGI4, NRXN2, RAB11FIP5, DLGAP3, BEGAIN, ABCA2, AAR2, DUSP8, NXPH3, HIPK3, PLCH2, GGTLC2, UBE2Q2, ATP1A3, IL26,
CEND1, CDK5R1, LCNL1, VWF, PSG9, SPOCK3, SSR4, ATP2B3, MLC1, C1QB, CPNE6, ARHGAP44, PACSIN1, PABPC1L2B, GPATCH3, SSTR4, BTBD8, KCNA2, POTED, RAB25, TCEAL6, ABCA6, HAPLN2, VWA5B2, DNAJB13,
SOWAHA, GABRG1, ARHGAP30, STK39, EVI5L, ATXN3L, DLGAP2, PNMA3, SLC12A2, VAC14, KCNJ4, ZNF750, TMEM278, SLC25A1, UBE2Q1, ABAT, SLC6A1, SLC6A7, IL3, ELOVL7, SOX10, OPCML, ABCA10, AAGAB, MT3,
GPR162, FMN2, C1QL2, SAMD9, MAPK4, LMTK2, BIRC6, HTR5A, SOHLH1, GFAP, TUBB4A, TMEM235, LHX4-AS1, SPTBN4, ASPNAT, CBX7, ATAD3A, CRHR1, RAB3A, PMP2, ACYP2, PSD2, DUSP14, IQSEC3, PAQR6,
HPCAL4, CDH22
